Organism: Mus musculus
Source: TransmiR v3, literature

Activated microRNAs (1):
- mmu-mir-181: bone marrow mesenchymal stem cells, ChIP; PMID 38072145

Transcription factor: Dot1l (DOT1 like histone lysine methyltransferase)
